microRNA set: HMGXB3
Species: Homo sapiens
Database: miEAA, miRTarBase mature

microRNAs (19):
- hsa-miR-3153
- hsa-miR-3173-3p
- hsa-miR-3179
- hsa-miR-3202
- hsa-miR-324-5p
- hsa-miR-3677-5p
- hsa-miR-4435
- hsa-miR-4476
- hsa-miR-454-3p
- hsa-miR-484
- hsa-miR-5584-5p
- hsa-miR-615-3p
- hsa-miR-6733-5p
- hsa-miR-6739-5p
- hsa-miR-6876-5p
- hsa-miR-6891-5p
- hsa-miR-7113-5p
- hsa-miR-766-5p
- hsa-miR-92a-3p
